DisGeNET Gene-Disease Associations
Organism: Homo sapiens
Source: Harmonizome
Gene-disease associations sourced from curated repositories, GWAS catalogues, animal models and the scientific literature

## Central Pain Syndrome
Genes: FMR1

## Frontoparietal Cortical Dysplasia
The presence of developmental dysplasia of the cortex of frontal lobe and the cortex of parietal lobe. (Human Phenotype Ontology, HP_0006930)
Genes: TUBB2B

## Doughnut Lesions Of Skull, Familial
Genes: SGMS2

## Physical Anhedonia
Genes: COMT

## Branchial Anomaly
Congenital developmental defect arising from the primitive branchial apparatus. (Human Phenotype Ontology, HP_0009794)
Genes: TFAP2A

## Paravalvular Aortic Regurgitation
Genes: ARIH1, VWF

## Atrophy Of Optic Disc
Genes: CACNA1F

## Congenital Bilateral Ptosis
Genes: COG4, IGF1, IGSF1, KIF21A

## Euthyroid Condition
Genes: GHRH

## Haemangioma Of Bone
Genes: EWSR1, NFATC1, ZFP36

## Pentalogy Of Cantrell
Genes: FMN2, FZD2, PORCN, TAGLN

## Traction Detachment Of Retina
Genes: CTNNB1, FZD4, LRP5, NDP

## Macular Cutaneous Amyloidosis
Genes: NLRP1

## Congenital Strabismus
Genes: BRAF

## Secondary Caries
Genes: STPG4, CTLA4

## Abnormality Of The Labia Majora
An anomaly of the outer labia. (Human Phenotype Ontology, HP_0012881)
Genes: CYP11B1, HSD3B2, LIPE, POR

## Fanconi Renotubular Syndrome
Genes: EHHADH, HNF4A, SLC34A1

## Conventional Dermatofibrosarcoma Protuberans
Genes: COL1A1, PDGFB

## Abdominal Tuberculosis
An extrapulmonary tuberculosis that is located_in gastrointestinal tract, located_in peritoneum, located_in omentum, located_in mesentery, located_in liver, located_in spleen or located_in pancreas. (Human Disease Ontology, DOID_0050599)
Genes: CRP, IFNG

## Orgasmic Disorder
Genes: CYP17A1, CYP2D6, GRIA1, GRIA3, GRIK2, PRL

## Incontinentia Pigmenti, Atypical
Genes: IKBKG

## Familial Paget'S Disease Of Bone
Genes: SQSTM1, TNFRSF11A

## Uplifted Earlobe
An abnormal orientation of the earlobes such that they point out- and upward. That is, the lateral surface of ear lobe faces superiorly. (Human Phenotype Ontology, HP_0009909)
Genes: AGTPBP1, AHDC1, BMP4, GRIA3, IL1RAPL1, ZEB2

## Islet Cell Gastrinoma
Genes: GAST, MEN1, SST

## Compensated Liver Disease
Genes: FOXM1, GPT, HFE, PAEP

## Medullary Sponge Kidney Disease
disease cluster belonging to disease group renal (Genetic Association Database)
Genes: GDNF, LAMA2

## Hibernation, Myocardial
Genes: ATP2A2, NOS2, PLN, TNF

## Moon'S Molar Teeth
Genes: NHS

## Acne Inversa
Genes: NCSTN, PSEN1, PSENEN

## Congenital Hypertrichosis
Genes: ABCC9, FOXN1, KCNJ8, MAP2K6, MED23, SOX3

